# Charcot-Marie-Tooth disease type 2P

Organism: Homo sapiens
Source: Orphanet rare diseases and associated genes

Charcot-Marie-Tooth disease type 2P is a rare, genetic, axonal hereditary motor and sensory neuropathy disorder characterized by adulthood-onset of slowly progressive, occasionally asymmetrical, distal muscle weakness and atrophy (predominantly in the lower limbs), pan-modal sensory loss, muscle cramping in extremities and/or trunk, pes cavus and absent or reduced deep tendon reflexes. Gait anomalies and variable autonomic disturbances, such as erectile dysfunction and urinary urgency, may be associated.

Associated genes (1):
- LRSAM1 (leucine rich repeat and sterile alpha motif containing 1): disease-causing germline mutation(s), PMID:20301462

Identifier: ORPHA:300319
Parent terms: is a Autosomal recessive axonal hereditary motor and sensory neuropathy; is a Autosomal dominant Charcot-Marie-Tooth disease type 2
